Phenotype: cell cycle progression: increased
Species: Candida albicans SC5314
Database: Candida Genome Database phenotype annotations
Description: Progression of cells through the mitotic cell cycle.

Genes whose perturbation gives this phenotype (1):
- STE2 (alpha-factor pheromone receptor): null, homozygous diploid, classical genetics, IC3 and C-369 mutants lost the ability to undergo cell cycle arrest whereas C417 and C-392 mutants s PMID:21998194
